# blood (part 3 of 3)

Organism: Sus scrofa
Source: TISSUES (Jensen lab), experiments channel; confidence from 1 to 5
Aspect: BrendaTissueOBO

1: The fluid that circulates in the heart, arteries, capillaries, and veins of a vertebrate animal carrying nourishment and oxygen to and bringing away waste products from all parts of the body. 2: A comparable fluid of an invertebrate.

Genes annotated directly: confidence 1, Array, continued:
PLEKHM2, PLEKHM3, PLEKHO1, PLEKHO2, PLIN1, PLIN3, PLK1, PLK3, PLOD3, PLPBP, PLPP1, PLPP4, PLPP5, PLSCR3, PLTP, PLXNA1, PLXNA4, PLXNB3, PLXND1, PM20D1, PMAIP1, PMS2, PNKP, PNOC, PNP,
PNPLA2, POC1B, POFUT4, POGK, POGZ, POLD2, POLD3, POLH, POLI, POLR1A, POLR1D, POLR1H, POLR2B, POLR2C, POLR2G, POLR2M, POLR3A, POLR3C, POLR3D, POLR3GL, POLR3K, POM121C, POMT2, POP7, POPDC1,
POPDC2, POT1, POU2AF1, POU6F1, PPA1, PPARG, PPCS, PPHLN1, PPIB, PPIE, PPIF, PPIG, PPIH, PPIL4, PPM1F, PPM1G, PPM1L, PPM1M, PPP1R10, PPP1R12B, PPP1R12C, PPP1R15A, PPP1R15B, PPP1R35, PPP1R3B,
PPP1R7, PPP1R9B, PPP2CB, PPP2R2A, PPP2R5A, PPP2R5C, PPP4R2, PPP4R3A, PPP6C, PPP6R1, PPP6R2, PPP6R3, PPRC1, PPTC7, PPWD1, PRAP1, PRCC, PRDM1, PRDM10, PRDM15, PRDM4, PRDX3, PREB, PRELID3B, PREP,
PRF1, PRKAA1, PRKAB1, PRKAB2, PRKAG1, PRKAR1A, PRKAR2B, PRKCA, PRKCE, PRKCH, PRKD2, PRM1, PRMT1, PRMT2, PRNP, PRORP, PRPF3, PRPF39, PRPF4, PRPF40A, PRPF6, PRPS1, PRR13, PRR14L, PRR19,
PRR30, PRRT1, PRRT3, PRRX2, PRSS55, PRUNE1, PSEN1, PSIP1, PSKH1, PSMA3, PSMB3, PSMB7, PSMB9, PSMC1, PSMC5, PSMD1, PSMD10, PSMD11, PSMD12, PSMD3, PSMD7, PSMD8, PSME2, PSME4, PSPC1,
PSTPIP1, PTAR1, PTBP2, PTGER4, PTGES, PTGES2, PTGIS, PTK2B, PTOV1, PTPN11, PTPN13, PTPN18, PTPN22, PTPN4, PTPN7, PTPN9, PTPRA, PTPRJ, PTRH1, PTTG1, PTTG1IP, PUF60, PUM3, PUS1, PUS10,
PVRIG, PWWP3A, PXMP4, PYCARD, PYGB, PYURF, QDPR, QPCTL, QPRT, QTMAN, R3HCC1L, R3HDM1, RAB11A, RAB11FIP2, RAB11FIP4, RAB14, RAB15, RAB18, RAB19, RAB1A, RAB22A, RAB23, RAB27A, RAB27B, RAB29,
RAB2A, RAB30, RAB35, RAB37, RAB3GAP1, RAB3GAP2, RAB6A, RAB8B, RAB9A, RABAC1, RABEP1, RABGAP1L, RABGEF1, RABGGTA, RAC2, RACGAP1, RAD21, RAD52, RADIL, RALA, RALB, RALGAPA1, RALGDS, RALGPS1, RALGPS2,
RALY, RAMP2, RAN, RANBP1, RANBP3, RANBP9, RANGAP1, RAP2C, RAPGEF2, RARG, RARRES2, RASA2, RASGEF1B, RASGRP3, RASGRP4, RASIP1, RASSF1, RASSF4, RASSF5, RB1, RBAK, RBBP5, RBBP7, RBL1, RBM10,
RBM14, RBM15, RBM17, RBM19, RBM22, RBM26, RBM42, RBM48, RBM4B, RBM5, RBM6, RBM7, RBM8A, RBMS1, RBPJ, RBPMS2, RBSN, RCBTB1, RCN2, RCOR3, REC8, RECQL5, REEP1, REEP3, REL,
RELCH, RELT, RER1, RERE, REST, RET, RETREG1, RETREG2, RETREG3, REV3L, REXO2, RFC2, RFC3, RFC4, RFC5, RFFL, RFK, RFLNA, RFLNB, RFTN1, RFWD3, RFX1, RFX3, RFX5, RGL2,
RGMA, RGP1, RGPD4, RGS10, RGS16, RGS18, RGS2, RHCE, RHNO1, RHOA, RHOB, RHOF, RHOQ, RHOT1, RHPN2, RIC1, RIC3, RICTOR, RIDA, RIF1, RILPL1, RING1, RINL, RIPK1, RIPK2,
RIPK3, RIPOR1, RIT1, RLF, RLIM, RMDN1, RMI2, RMP64, RNASE1, RNASEH2B, RNASEK, RNASET2, RNF103, RNF11, RNF111, RNF114, RNF115, RNF122, RNF123, RNF125, RNF135, RNF139, RNF144A, RNF144B, RNF145,
RNF146, RNF150, RNF152, RNF167, RNF170, RNF181, RNF19A, RNF2, RNF217, RNF224, RNF26, RNF40, RNF41, RNF5, RNFT2, RNGTT, RNPEPL1, ROCK1, ROCK2, ROGDI, ROMO1, RORA, RPA1, RPA3, RPE,
RPF2, RPL10A, RPL13A, RPL14, RPL21, RPL24, RPL27A, RPL3, RPL32, RPL35, RPL38, RPL39, RPL7, RPLP1, RPP38, RPP40, RPRD1B, RPS11, RPS18, RPS2, RPS25, RPS6KA3, RPS6KB1, RPS6KC1, RPS7,
RPS8, RPUSD1, RPUSD3, RRAGC, RRAS, RRBP1, RRP15, RRP1B, RSAD2, RSF1, RSL1D1, RSPRY1, RSRC2, RTCB, RTF1, RTF2, RTL1, RTL6, RTN4R, RTTN, RUBCNL, RUFY2, RUNX2, RUVBL1, RUVBL2,
RXRB, RYBP, S100A6, S100A9, SACK1A, SACM1L, SAMD4B, SAMD8, SAP18, SAP30BP, SAP30L, SAR1A, SARAF, SARM1, SARS1, SATB1, SBF1, SBNO1, SBNO2, SC5D, SCAF11, SCAF4, SCAF8, SCAI, SCAMP2,
SCAND1, SCAPER, SCARA3, SCARB1, SCART1, SCD5, SCFD1, SCFD2, SCIMP, SCLY, SCMH1, SCML1, SCNM1, SCO1, SCO2, SCPEP1, SCYL2, SCYL3, SDCCAG8, SDE2, SDF2, SDF4, SDK1, SDR42E1, SEC11A,
SEC11C, SEC14L1, SEC22A, SEC22C, SEC23A, SEC23B, SEC23IP, SEC24C, SEC24D, SEC61A1, SEC63, SECISBP2, SECISBP2L, SEL1L3, SELENON, SELP, SEM1, SEMA4D, SEMA6D, SEMA7A, SENP1, SENP3, SENP5, SEPTIN11, SEPTIN2,
SEPTIN3, SEPTIN5, SEPTIN7, SEPTIN9, SERAC1, SERINC1, SERINC3, SERPINB10, SERPINE2, SERPINF1, SERTAD1, SERTAD3, SESN1, SESN2, SESN3, SETBP1, SETD1B, SETD2, SETD5, SETD7, SETDB1, SETDB2, SF3B4, SFRP1, SFT2D1,
SFXN3, SFXN4, SFXN5, SGCA, SGF29, SGK3, SGMS1, SGO1, SGPP1, SGPP2, SGSH, SGSM2, SH2D1A, SH3BGRL, SH3BGRL2, SH3BP5, SH3BP5L, SH3GLB2, SH3PXD2B, SH3YL1, SHANK1, SHC1, SHISA9, SHQ1, SHTN1,
SIAE, SIDT1, SIKE1, SIN3A, SIPA1L1, SIRPB2, SIRT5, SIT1, SKA2, SKAP2, SKIC2, SKIC8, SLA, SLA-DMB, SLA-DOA, SLA2, SLAIN1, SLC10A3, SLC10A7, SLC11A1, SLC12A9, SLC15A2, SLC16A1, SLC16A10, SLC16A13,
SLC16A5, SLC16A6, SLC17A5, SLC18A2, SLC19A1, SLC1A5, SLC22A15, SLC22A17, SLC22A23, SLC25A1, SLC25A11, SLC25A12, SLC25A24, SLC25A26, SLC25A28, SLC25A29, SLC25A3, SLC25A35, SLC25A36, SLC25A37, SLC25A38, SLC25A4, SLC25A40, SLC25A43, SLC25A53,
SLC26A6, SLC29A3, SLC2A12, SLC2A8, SLC30A1, SLC30A5, SLC30A7, SLC30A9, SLC35A2, SLC35A5, SLC35B1, SLC35B3, SLC35B4, SLC35E3, SLC35F6, SLC35G1, SLC35H1, SLC36A1, SLC37A1, SLC37A4, SLC38A12, SLC38A5, SLC38A6, SLC39A1, SLC39A11,
SLC39A14, SLC39A7, SLC39A8, SLC39A9, SLC41A1, SLC41A3, SLC43A2, SLC44A1, SLC45A3, SLC45A4, SLC46A2, SLC49A3, SLC49A4, SLC4A1, SLC4A11, SLC4A7, SLC50A1, SLC5A2, SLC5A9, SLC60A1, SLC61A1, SLC66A1, SLC66A2, SLC66A3, SLC6A17,
SLC6A4, SLC6A6, SLC71A1, SLC75A1, SLC7A1, SLC7A9, SLC8A1, SLC8A2, SLC8B1, SLC9A1, SLC9A6, SLC9A7, SLC9A9, SLCO5A1, SLIRP, SLMAP, SLTM, SLU7, SMAD2, SMAD3, SMAP1, SMARCA2, SMARCA4, SMARCAD1, SMARCAL1,
SMARCB1, SMARCC1, SMARCC2, SMARCD1, SMARCD2, SMC1A, SMC4, SMC6, SMG5, SMG6, SMIM11, SMIM15, SMN1, SMNDC1, SMPD1, SMPD2, SMPD4, SMTN, SMURF1, SMYD2, SNAP23, SNAP29, SND1, SNF8, SNORC,
SNRNP200, SNRNP40, SNRPA, SNRPD2, SNRPG, SNTB1, SNW1, SNX1, SNX10, SNX11, SNX13, SNX14, SNX19, SNX2, SNX20, SNX27, SNX29, SNX3, SNX30, SNX5, SNX9, SOCS4, SOCS5, SOCS7, SOD1,
SOD2, SOD3, SORT1, SOS1, SOX17, SP4, SP6, SPAG1, SPAG5, SPAG9, SPARC, SPAST, SPATA13, SPATS2, SPATS2L, SPECC1L, SPG11, SPG7, SPHK1, SPNS1, SPNS2, SPOCK2, SPOP, SPOPL, SPPL2A,
SPPL3, SPRED2, SPRYD7, SPTAN1, SQLE, SRBD1, SRC, SRCIN1, SREK1IP1, SRGAP2, SRM, SRP68, SRP72, SRP9, SRPRB, SRPX, SRRT, SRSF10, SRSF11, SRSF3, SRSF4, SRSF5, SRSF6, SRSF7, SRSF9,
SS18, SS18L2, SSB, SSBP1, ssc-miR-1249, ssc-miR-139-5p, ssc-miR-199b-5p, ssc-miR-296-5p, ssc-miR-30a-5p, ssc-miR-455-3p, ssc-miR-769-3p, SSH3, SSR1, SSR3, SSR4, SSTR5, ST13, ST3GAL1, ST3GAL3, ST6GALNAC2, ST7L, ST8SIA1, STAG1, STAM, STAM2,
STAMBP, STAMBPL1, STARD3, STARD7, STAT4, STAU1, STAU2, STEAP3, STIL, STIM2, STK10, STK24, STK3, STK35, STK36, STK40, STOM, STOX2, STRADA, STRBP, STRIP1, STRN4, STT3B, STX11, STX7,
STXBP3, STXBP5, STYX, SUCLG1, SUCLG2, SUCO, SUDS3, SUFU, SULT4A1, SUN2, SUOX, SUPT3H, SUPT5H, SUPT6H, SUPT7L, SUPV3L1, SURF4, SUSD1, SUSD3, SUV39H1, SVIL, SYAP1, SYF2, SYMPK, SYN1,
SYNCRIP, SYNDIG1, SYNE4, SYNGAP1, SYNGR1, SYNJ1, SYNJ2BP, SYNPO2L, SYT12, SYTL2, SYTL3, TAB1, TADA1, TADA2A, TADA2B, TADA3, TAF10, TAF15, TAF3, TAF4B, TAF5L, TAF6L, TAF8, TAL1, TANC2,
TANGO2, TAOK2, TAPT1, TARBP1, TARDBP, TASOR, TATDN2, TBC1D1, TBC1D10A, TBC1D13, TBC1D14, TBC1D15, TBC1D17, TBC1D20, TBC1D22A, TBC1D22B, TBC1D23, TBC1D2B, TBC1D8B, TBC1D9, TBCD, TBCK, TBL2, TBPL1, TBX21,
TC2N, TCEA1, TCEANC, TCERG1, TCF25, TCF4, TCF7L2, TCFL5, TCP1, TCP11L2, TDG, TDP2, TDRD3, TEAD4, TEC, TEK, TENM1, TENT5A, TEP1, TERF1, TERF2, TERF2IP, TES, TESK1, TESPA1,
TEX10, TEX2, TEX261, TEX264, TFB1M, TFE3, TFEB, TFEC, TFIP11, TFPT, TFRC, TG, TGDS, TGFBR1, TGFBRAP1, TGM1, TGM2, THAP11, THAP5, THBD, THEMIS, THG1L, THOC1, THOC6, THRA,
THUMPD2, THUMPD3, TIA1, TIAL1, TIAM1, TIGAR, TIMCC, TIMM10B, TIMM50, TIMP1, TIMP3, TINAGL1, TINF2, TIPE2, TIPRL, TKT, TKTL2, TLCD3A, TLE3, TLK2, TLNRD1, TLR10, TLR6, TLR9, TM2D2,
TM2D3, TM4SF20, TM6SF1, TM7SF3, TM9SF2, TMA7, TMBIM1, TMBIM4, TMC7, TMCC1, TMCC2, TMCC3, TMCO1, TMED4, TMED5, TMED8, TMEM106A, TMEM106B, TMEM109, TMEM115, TMEM128, TMEM141, TMEM156, TMEM160, TMEM165,
TMEM167B, TMEM170A, TMEM175, TMEM181, TMEM184A, TMEM184B, TMEM185A, TMEM191C, TMEM192, TMEM201, TMEM203, TMEM204, TMEM209, TMEM214, TMEM222, TMEM229B, TMEM230, TMEM231, TMEM237, TMEM243, TMEM245, TMEM248, TMEM254, TMEM255A, TMEM259,
TMEM260, TMEM263, TMEM268, TMEM278, TMEM33, TMEM37, TMEM39A, TMEM41A, TMEM41B, TMEM43, TMEM45A, TMEM63A, TMEM63B, TMEM68, TMEM70, TMEM87A, TMEM92, TMOD3, TMTC2, TMTC3, TMUB2, TMX1, TMX3, TMX4, TNF,
TNFAIP3, TNFAIP8, TNFRSF11A, TNFRSF17, TNFRSF18, TNFRSF1A, TNFSF12, TNFSF13B, TNFSF8, TNIP1, TNK2, TNKS, TNNI1, TNPO1, TNPO2, TNPO3, TNRC18, TNRC6B, TNS1, TNS3, TOM1L1, TOMM22, TOMM34, TOP1, TOP2A,
TOP2B, TOP3B, TOR1AIP1, TOR2A, TOR3A, TOR4A, TOX, TOX4, TP23, TP53, TP53BP1, TP53INP2, TP53RK, TPCN1, TPD52, TPI1, TPM1, TPM2, TPP2, TPPP, TPPP3, TPRA1, TPST1, TPST2, TPT1,
TPX2, TRA2B, TRADD, TRAF1, TRAF3, TRAF3IP3, TRAF5, TRAF7, TRAFD1, TRAK2, TRAM1, TRAP1, TRAPPC14, TRAPPC2L, TRAPPC4, TRAPPC6B, TRAPPC9, TRARG1, TRBV19, TRDMT1, TREML2, TRERF1, TREX1, TRIB1, TRIM21,
TRIM23, TRIM24, TRIM25, TRIM26, TRIM27, TRIM33, TRIM35, TRIM39, TRIM4, TRIM41, TRIM44, TRIM47, TRIM65, TRIM66, TRIM68, TRIM8, TRMT10A, TRMT10B, TRMT112, TRMT13, TRMT2A, TRMT6, TRPM7, TRPS1, TRUB2,
TSC1, TSC2, TSC22D1, TSC22D2, TSEN15, TSFM, TSHZ1, TSKU, TSLIG3A, TSN, TSPAN3, TSPO, TSPYL2, TSSK4, TSTD2, TTBK1, TTC1, TTC14, TTC22, TTC28, TTC3, TTC31, TTC33, TTC39C, TTC7A,
TTC7B, TTC9C, TTF2, TTI1, TTI2, TTL, TTLL1, TTLL10, TTLL12, TTLL5, TTPAL, TTYH2, TTYH3, TUBB1, TUBB4A, TUBGCP2, TUBGCP3, TUBGCP4, TULP4, TVP23C, TWF1, TWF2, TWSG1, TXK, TXLNG,
TXN, TXN2, TXNDC11, TXNDC12, TXNDC15, TXNL1, TXNRD1, TXNRD2, TYMS, TYSND1, U2AF1L4, U2SURP, UBA6, UBA7, UBALD1, UBALD2, UBASH3A, UBASH3B, UBE2A, UBE2C, UBE2D4, UBE2K, UBE2L6, UBE2N, UBE2O,
UBE2Z, UBE3B, UBE3C, UBE4B, UBFD1, UBL7, UBLCP1, UBN1, UBP1, UBQLN4, UBR1, UBR2, UBTD2, UBTF, UBXN1, UBXN2B, UBXN4, UBXN7, UCHL3, UCHL5, UCK1, UFD1, UFL1, UGCG, UGDH,
UGGT1, UGP2, UHMK1, UHRF2, UIMC1, ULK2, UMPS, UNC119, UNC45B, UNC5B, UNK, UPF2, UPF3B, UPP1, UPRT, UQCC2, UQCR10, UQCRC1, UQCRC2, URB2, UROD, UROS, USB1, USF2, USO1,
USP1, USP10, USP11, USP12, USP18, USP19, USP21, USP34, USP36, USP37, USP38, USP4, USP40, USP45, USP6NL, USP8, USPL1, UST, UTP11, UTP14A, UTP23, UTP25, UTP4, UXS1, UXT,
VAMP1, VAMP2, VAMP3, VAMP4, VAMP7, VANGL1, VAPA, VARS2, VASH1, VAV3, VAX1, VBP1, VCF1, VCPIP1, VDAC2, VDAC3, VDR, VEGFA, VHL, VIRMA, VKORC1, VMA12, VMA21, VMP1, VNN2,
VNN3, VPS11, VPS13A, VPS13B, VPS13D, VPS26A, VPS26C, VPS28, VPS29, VPS33A, VPS35, VPS35L, VPS36, VPS37A, VPS39, VPS41, VPS4A, VPS4B, VPS52, VPS53, VPS54, VPS72, VRK1, VSIG10, VSTM1,
VTA1, VTI1A, VTN, VWA5B2, WAPL, WARS1, WASHC4, WASL, WBP1, WDCP, WDR11, WDR12, WDR13, WDR20, WDR25, WDR26, WDR37, WDR4, WDR43, WDR45, WDR47, WDR48, WDR55, WDR59, WDR62,
WDR7, WDR70, WDR75, WDR76, WDR86, WFDC2, WHAMM, WHR1, WIPI2, WLS, WNT10B, WSB2, WSCD1, WT1, WTAP, WWOX, WWP1, WWP2, XCR1, XIAP, XK, XKR6, XPC, XPNPEP1, XPNPEP3,
XPO1, XPO4, XPO5, XPO7, XPOT, XPR1, XRN2, XYLT1, YBX1, YIPF1, YIPF2, YLPM1, YOD1, YPEL1, YWHAG, ZBTB11, ZBTB2, ZBTB32, ZBTB33, ZBTB37, ZBTB38, ZBTB39, ZBTB41, ZBTB43, ZBTB47,
ZBTB6, ZBTB7A, ZBTB7B, ZBTB7C, ZC3H12D, ZC3H13, ZC3H14, ZC3H15, ZC3H4, ZC3H6, ZCCHC14, ZCCHC24, ZCCHC7, ZDHHC14, ZDHHC15, ZDHHC17, ZDHHC18, ZDHHC2, ZDHHC20, ZDHHC3, ZDHHC6, ZDHHC7, ZDHHC9, ZEB1, ZER1,
ZFAND2B, ZFAND5, ZFC3H1, ZFHX3, ZFP14, ZFTRAF1, ZFYVE1, ZFYVE21, ZFYVE26, ZFYVE27, ZGPAT, ZHX1, ZKSCAN1, ZMIZ2, ZMYM2, ZMYM4, ZMYND11, ZNF106, ZNF142, ZNF143, ZNF148, ZNF174, ZNF18, ZNF24, ZNF280B,
ZNF280C, ZNF281, ZNF292, ZNF318, ZNF326, ZNF329, ZNF335, ZNF362, ZNF385A, ZNF398, ZNF428, ZNF445, ZNF462, ZNF507, ZNF511, ZNF516, ZNF565, ZNF609, ZNF618, ZNF644, ZNF648, ZNF664, ZNF674, ZNF689, ZNF70,
ZNF703, ZNF706, ZNF740, ZNF75D, ZNF792, ZNF827, ZNF831, ZNF862, ZNRF2, ZNRF3, ZRANB1, ZRANB2, ZSCAN29, ZSWIM6, ZSWIM8, ZXDC, ZYG11B, ZZZ3

Genes annotated directly: confidence 2, Array (1238):
CD40LG, NAV1, ANKRD12, ANTXR2, LOC100518170, DMTN, NCOA3, RAB3D, PHF11, CREBBP, DISP1, DBNDD2, ATP6V0C, FAM53B, PPIL3, RAB10, ZNF207, LOC102165761, SF3B1, MED28, CCNI, LOC100127131, NUDT4, SLC33A2, CCPG1,
LY6G5B, ABI1, SPCS2, I3LBH4_PIG, HBM, DLGAP4, EXOC2, RASGRP1, NHERF1, EXOSC10, TAF9B, PTPN1, GOT2, TAGLN2, CHST11, C2, LARP1, GYPA, CTSH, ERCC3, MXI1, MAPK1, SLA-DQB1, FCHSD2, TNKS2,
COL6A3, CERS2, EIF5, THY1, TRAPPC8, TRMO, GPBP1L1, WASHC5, HERC6, SET, PDE4D, RASAL2, CD3E, NCF1, STEAP4, OTUD5, ARHGAP15, TAOK1, LRCH4, DCP1A, DIXDC1, ACSL4, SLAMF6, SSBP4, EMSY,
EIF5A, KMT2C, NISCH, SFMBT2, RAD23B, PIAS1, USP3, ATP8A1, DUSP1, MCL1, STX5, TET1, UBAP2, A0A5G2QCF0_PIG, RC3H1, RBM38, GPBP1, TSPYL1, RC3H2, MED12, FYN, SRCAP, ATP11B, PGRMC2, SLC7A7,
FXYD5, UBE2L3, EBF1, EXOC1, BNIP3, ATAT1, IFIT1, PDCD1LG2, NR2C2, HHEX, STRN, ZAR1, JOSD1, TLR2, ssc-miR-202-5p, TRAK1, ATF6, KLF4, GANAB, ELF1, RAB7A, SKAP1, ATXN1, LGALSL, USP24,
SLC12A6, SP110, OAS1, CASS4, NDUFB8, F11R, CHD2, LOC100517166, SYK, USP15, SCML4, SUZ12, STK26, PIK3CD, HDAC9, ARHGDIB, ARAF, ILRUN, SNU13, ZNF384, MBNL1, GATA3, TBXAS1, IRAK3, GPAT4,
FYCO1, UTRN, HUWE1, RPS5, OGT, STRADB, CYTH4, STAT3, RAPGEF1, ITSN2, VAC14, WBP11, STIM1, UCP2, A0A287BDP1_PIG, UBN2, GTF2A2, KCTD12, ZBTB44, ADGRG1, LOC102161654, ZMYM3, MACF1, MAP3K3, KAT7,
PGAM1, BYSL, SDS, MBD5, PIK3C3, TAP1, STAT5A, GBA1, IKZF3, PDK3, ACTR2, A0A287BQ31_PIG, IFI30, LANCL2, WAC, PPP2R1B, CTSC, KDM2A, SNX18, SCARB2, SH2D3C, EIF4G3, CCDC186, ITM2C, HPSE,
ETS1, PDHA1, FCGRT, BANK1, FOXN2, DDOST, VEZF1, PRKAR2A, B4GALT5, SPINK4, TLN1, CAV1, MTDH, GABARAPL2, SERBP1, DKC1, RHBDD2, KCNA3, RAE1, PPARD, CSK, LEF1, NT5C2, TMEM59, NCKAP1L,
INTS12, ZBTB17, RALGAPB, TMEM154, RASA3, ABCG2A, ACTN4, ABTB3, FAM117A, QKI, ZFAND3, USF1, CDKN1B, AHCYL2, PIP5K1A, LAPTM4A, XPO6, SLC4A4, BZW1, YWHAQ, CSF2RB, ENO1, CLEC7A, LENG8, IFRD1,
PPM1A, GSK3B, SOX13, DPY30, CNOT9, RIPOR2, FHIP2A, TRRAP, SASH3, P2RY13, CNR2, LOC102164863, UBD, CYFIP2, SERPINB9, RCOR1, LDHB, GNG10, ATP5MC2, ARPC1B, CLINT1, CSTF1, ZFP64, CKB, A0A5G2RNA6_PIG,
ssc-miR-499-5p, SETX, ACSL1, TMEM140, PHIP, EWSR1, PPP1R3D, PABPN1, BIRC6, YEATS2, MBD2, JCHAIN, HMBOX1, LOC100511639, ZFP36L1, DENND3, SP3, CMIP, CCDC25, ESYT1, ATP6V0E1, PPIL2, BRD2, HSP90B1, TMED10,
CDIPT, ZNF652, STT3A, TAF4, MED15, DGKA, F13A1, DYNLL2, CCNT2, DUSP2, CCDC6, EP300, RBCK1, ARPC5, MAP3K1, CBL, CCAR1, CCNDBP1, SAMSN1, NCOA2, NUFIP2, KCMF1, AKAP13, GALNT10, SIDT2,
EPC1, F5, TUT7, LIMD2, ITGB2, TTC13, ESD, ANKRD52, RETSAT, POGLUT1, SOCS3, LOC100519177, ARFGAP3, MEX3C, IFI44, GLTP, SLAIN2, ITPR2, RPL5, FNDC3B, TAF2, ADGRG3, CD53, GPSM3, KIAA0040,
SHISA5, TBC1D5, BCL11B, BIN1, GNAI2, UVRAG, PTPN12, TMEM9B, SMAP2, SLC9A8, MDH2, PRDM2, ATRX, PSMB6, TAB2, ANXA11, ARHGEF3, ZC3H7A, CCNL2, UBE2Q1, DCTN4, MX2, PRPS2, DOCK2, RAP1GAP2,
AGO4, ZMAT2, DOCK10, PAN3, SEPTIN1, ARID1A, LYPLA1, NICN1, GABARAP, RPS4X, THRAP3, ATF4, SLC38A9, NBEAL2, ZDHHC16, TGFBR2, LGALS8, INO80D, E2F4, ATAD1, SLA-11, A0A5G2QKX6_PIG, IGBP1, FAM102A, ALOX5AP,
TGFA, STX16-NPEPL1, PIK3R1, MARF1, TAOK3, CLDND1, ARL6IP5, FNBP1, RPL19, SLA-DQA, MNDA, PDE4B, LY9, BSG, SAT1, UBAP2L, ARL6IP6, RPSA, ABCB7, SH2B3, NAA60, CD84, FBXL5, CDC45, ACTR3,
CNOT1, CNOT8, PLD3, GP1BB, PIM1, CD48, UBR4, FBRSL1, TUT4, EPS15, CCR1, ssc-miR-181d-5p, NAGK, RACK1, COPZ1, UBA1, H3-3A, CREBRF, DDX17, CLIP1, ACO2, CYRIA, FCN2, CYB5B, NFATC2,
GAB2, SH3KBP1, ARVCF, ARID2, ATF7, SEC24B, ARF1, CILK1, GPCPD1, CPNE1, HMGN4, IDS, PPM1B, PRPF8, BAZ1B, BCAS3, COX7A2L, RNF38, PDCD6IP, TET2, SEC31A, NRROS, OGA, PIK3R5, IGF2R,
MSL3, IVNS1ABP, TAF1, WIPF1, NCK2, OR51E1, WDR82, EMP3, PNISR, GATAD2B, BMPR2, TRPC4AP, CHP1, PPP3CA, VAPB, MED13L, MTSS1, F1SDC8_PIG, CD86, NKG7, KCNJ2, LOC100624650, YIPF3, DENND2D, LCP2,
SLC3A2, SLC25A44, FRS2, WDFY4, ABR, PPP2R1A, LGMN, YWHAH, CIC, ACTR10, UBE4A, FLOT1, OSCAR, RCSD1, SP1, SIGLEC5, TRA2A, TRIP12, PGD, TMUB1, TIPARP, CNOT11, ATP5MC1, ABCE1, SMAD4,
HNRNPUL1, ELF4, R3HDM2, SUPT4H1, MOV10, PTBP3, ZCCHC2, TCTN1, YPEL5, MEAF6, MLF2, NCSTN, BRD4, TSPAN14, TNRC6C, DPAGT1, LIX1L, PRP4K, LOC100624648, CD14, HOOK3, PHYH, MKLN1, MAZ, CPSF6,
SLC25A5, ODF2, TLK1, PIP4K2A, HSPA8, CSNK2A1, ATP5F1B, ACTR1A, TMEM127, AP5Z1, ST3GAL2, HIRA, ITGAL, SERPINB1, DAPP1, DUSP5, ASAP1, DYNLRB1, LOC100621521, SIGIRR, CAPN3, ITGB3, PAPOLA, UBE2H, LOC100158011,
APP, CNGB1, SERTAD2, KLHL28, TXNDC5, MIR7-2, ADGRG5, RIOK3, LRRK2, MICU2, POLDIP3, BLNK, POLR2A, H1-3, ANAPC1, MYD88, KAT6A, CD247, EIF4A1, IGFBP5, HACD2, FCN1, STAT2, PPP1R16B, GLIPR1,
PGK1, SELENOF, LOC100158121-2, COX6A1, ZMYND8, RBBP6, ZFP36L2, CYRIB, NRAS, LAMTOR5, EEF1B2, RPS9, A0A5G2QSM7_PIG, FYB1, USF3, SMG7, ENTPD1, PLP2, COPG1, FBXO33, SYNE1, NUP210, SEMA4A, RPL6, CMPK2,
RB1CC1, PARP11, NACA, CPSF3, ELOVL5, ATF7IP, ATP2A3, ZNF217, CD79B, LDLRAP1, GNG2, ANKRD44, DIAPH2, RAB40B, RPL12, CTNNB1, JTB, CDC25B, NUCKS1, PYGL, ND4L, CDA, UBB, ARID5B, ZNF800,
ND3, CCR7, USP30, NLRC5, DCAF7, QRICH1, SERPINE1, ZZEF1, RASSF2, RNF4, DTNB, CD79A, DROSHA, NUP153, NALF2, RBM47, GOSR2, A0A287BRI2_PIG, LOC100517129, RPS27, COX5A, RPL34, GIT2, RHBDD1, PLAC8,
CYTH1, RNPS1, PRDX1, DPM1, STK17A, MALT1, SUSD6, TUBB, HBB, A0A287BGX5_PIG, TREM1, MORF4L1, DCTPP1, MAPRE2, AFTPH, TMEM131L, LOC100621389-5, MYO1G, CDC42, USP7, PDIA3, ARNT, CUL1, RBL2, FGD3,
S100A11, GNLY, PRCP, TLR3, FEM1B, SEC62, NFE2L2, SLC31A1, NOTCH2, HIF1A, TIMP2, ADNP, RPS6KA1, RSC1A1, SZT2, ATXN7, CDK9, AIDA, KHDC4, GSK3A, HSPA5, JADE2, RIN3, NOL4L, SETD3,
PUM1, LIMD1, ssc-miR-150, ARSA, SP2, SLC40A1, TAB3, PPT1, GRB2, A0A5G2QVQ2_PIG, FCGR2B, C4H1orf162, RILPL2, CD226, TET3, NCOA1, WDFY3, MDH1, MYL12A, COPA, USP22, CYLD, SMARCA5, FRY, CDC73,
ARCN1, PRIMA1, KIF2A, VCP, FAM168A, NMT1, CUEDC2, RPL36AL, DIMT1, PPP1R12A, SHOC2, NCOA6, STAT5B, CD3D, STK38, RHOH, PNRC2, PREX1, EXOC4, ATF6B, DEGS1, PARP12, SF3A3, HCLS1, CDC42SE1,
GRAMD1A, AGFG1, PSMF1, RPS12, SUMO2, ZC3HAV1, THEMIS2, CUL3, PRRC2A, WIPF2, THBS1, RPS24, HLA-DRA, MED6, ATP2B1, WNK1, DDIT3, SRPRA, TMSB4X, ITGA4, KLF12, DENND4A, NOL11, NCOA4, WDTC1,
RBMX, SH3GLB1, P2RX5, OXA1L, CITED2, CAPN2, MEGF9, EIF2AK2, CNIH4, RUNX3, SZRD1, IL4R, NBR1, TAPBPL, ZMIZ1, BBLN, USP25, PML, SRSF2, PABPC1, KIF21B, NABP1, PCBP1, FOXN3, WSB1,
WASF2, GNAI3, C16orf72, TP53INP1, TBL1XR1, SCAMP3, BBX, IGF2, GDI2, CRKL, RPP21, NXF1, IL2RG, NTAN1, TGM3, LOC100519675, TUBG2, TXNIP, PAK2, RRAGA, ECM1, PHKA2, TLR8, GPR183, ECE2,
CELF2, SERP1, COX7C, CDS2, EIF3H, PI4KA, B4GALNT2, MCM2, RAB5A, RAB31, ARRDC4, CAPZB, ANKRD13A, CCNY, HDAC1, TRAM2, IL22RA2, BCL9L, PSME1, REPS1, GMFB, POU2F1, FRYL, DNASE1L1, AGPAT1,
KRTCAP2, PCBP2, BSCL2, ARHGEF6, INPP5D, TRAT1, PIK3AP1, IL18RAP, STAT1, MLEC, IL17RA, S100A12, ACP5, GOLGA7, VNN1, MIEN1, KANSL1, EIF4EBP1, SF3B3, MAPK1IP1L, LRCH1, SNX17, SAP130, PPT2, PPP1CB,
ISG15, IL10RA, DDX6, PARM1, SLC38A2, DYRK1A, RPAP2, SREBF2, PPP1R2, TM9SF4, NAV3, NSD3, AP1G1, TMEM131, SGK1, ATP1A1, PAG1, BTG1, ERG, STX17, CYBRD1, PIK3C2B, UBA3, TLE4, LOC110255360,
PFN1, PARVB, MYH11, TUBA4A, NKTR, HELZ, RMND5A, LYST, CDC27, TACC1, RPL4, SNRK, CRLF3, DGCR2, MGA, AKR1A1, ARHGEF2, KMO, RARA, FOXO3, TFG, EIF6, XRN1, CCL5, RFX7,
PARP14, CAMKK2, USP9X, INPP5B, CACUL1, HSP90AB1, EVI2B, AREL1, LOC100154071, GLG1, PPIA, ASCC2, ACTN1, CSTB, LOC100515348, IQGAP1, PICALM, RPN1, SH3BP2, ASXL2, STK17B, SLC30A6, PPP4R3B, GHSR, SSH1,
LYN, PTP4A1, CALM1, ZBTB20, FBXL20, THOC2, MEF2D, INPP5K, PKIG, POLR2F, PRKCQ, RALBP1, RUBCN, RBM39, RCC2, OLA1, IFIT5, JMJD1C, PTDSS1, DENND5A, SRSF1, HVCN1, ZBTB22, FCMR, FFAR2,
ENTPD4, HCK, FOXK2, HNRNPA1, EXOSC7, CD1D, CFLAR, CTSS, SPTLC2, FOXO1, SIK3, RHEX, H2AC21, ST6GAL1, LOC100626318, ID2, NFE2L1, MLXIP, DESI1, ARPC4, MEF2A, GOSR1, UBE2J1, HCST, G3BP1,
SQOR, BAZ2B, MLLT10, EIF4EBP2, ATP6V1A, MFSD6, PUM2, TM9SF3, LOC100522887, ARF6, PSMB4, BCAT2, TGFB1, SEL1L, IRF9, SRPK1, GLYR1, SF3A1, CD22, CCRL2, YWHAZ, CTRC, FOXJ3, KLF13, ARRB1,
RTN3, LCLAT1, ITK, HSD17B8, CRAT, CYTIP, IFNGR1, KLF3, CTDNEP1, MAB21L3, HNRNPF, IDH2, RNF149, ATP6V0D1, EIF2A, AGAP2, CXCR5, LCP1, GSC2, CEBPD, PRRC2C, PSAP, GRN, LRP10, FUBP1,
KLHL9, GNA13, RABIF, ELMO2, RIGI, UBL5, PSME3, EYA3, SRI, BCL2L11, B4GALT1, CD47, IQSEC1, MAPRE1, KDM5A, RUNX1, DEDD, HIP1, AP3M1, CD8A, ARG2, CLU, SLAMF7, CNOT6L, PCMTD1,
MIR328, SOS2, EIF3L, CASTOR1, K7GNK3_PIG, SRF, ATP8, FHL1, RPL8, PPP1CC, YBX3, TAX1BP1, KDM6A, PNRC1, GPANK1, FBXO21, CBX3, TNRC6A, PPP3CB, ANXA2, TRIOBP, AHR, CHD8, TAGAP, TRANK1,
IRAK1, PTPRE, PTEN, BAZ2A, BIN2, UBE2W, ITPRIP, ERP44, WBP1L, USP32, ABHD16A, CDK4, DENND1B, KLF6, CD180, CD3G, CIDEB, UNC13D, SORL1, MAPK14, ANKRD10, BCLAF1, ARL6IP1, CCND2, NDRG1,
BABAM1, SLK, ZEB2, ZAP70, HK3, PHF20L1, SMC3, SKP2, ETV6, IKZF2, LOC100515551, FMNL1, MED13, GYS1, PRMT5, HNRNPK, SUPT20H, RANBP10, TRIM14, CSDE1, BUB3, RHBDF2, MMADHC, BRAF, CD164,
PSMB1, SLCO3A1, VCL, ZBP1, CAP1, ULK1, RPRD2, EIF1AD, TPR, CD4, SDHA, BCL6, CDK19, SGPL1, GABBR1, CLEC2B, PFKP, VCAN, CLEC2D, CTSZ, BACH2, GLUL, GRAP2, ADAR, ATXN2,
TMED2, NELFCD, IDH3G, IRF2, RPS6, PRKD3, PSMA4, DYNLT1, SLA-6, DHRS9, HNRNPL, RNF44, KARS1, NIBAN1, BCL7C, INPP4A, TLR4, RDX, SMU1, ANG, STAG2, AIMP1, PAX5, DENND11, PSENEN,
BHLHE40, SLC29A1, PARP8, ACTG1, RNF13, FGR, ST6GALNAC4, SPI1, ADAM19, RNF10, CTSB, GGN, EIF3K

Genes annotated directly: confidence 3, Array (94):
A0A286ZUD7_PIG, ABHD2, ABLIM1, ACTB, ADD3, ADGRE5, ALAS2, ANKRD17, ARPC2, ARRB2, ATG4A, ATP5IF1, ATP6, B2M, BAG6, BNIP3L, CD2, CD37, CD55, CFL1, CHI3L1, COX1, COX2, COX3, CSF3R,
CYBB, CYTB, DAZAP2, DDX39B, DOCK8, EEF1A1, EIF4H, EPB41, FCER1G, FKBP1A, FTL, GAPDH, GET4, GNAS, GPI, HIPK1, IFIT2, ITM2B, JAK1, KMT2A, KMT2E, LAMP2, LGALS9, LOC100124654, LOC100737768,
LPCAT3, MAX, MSN, MUC13, MX1, MXD1, MYADM, MYL9, ND1, ND2, ND4, ND5, NFAT5, NUDT3, OAS2, PBX2, PKM, PLXNC1, PTMA, PTPRC, PXK, RPS3, SDCBP, SDHB, SELL,
SLA-2, SLA-DMA, SLA-DRB1, SLC2A3, SON, SRGN, SRRM2, ssc-miR-10a-5p, SSR2, TENT5C, TMBIM6, TMSB10, TNFRSF1B, TSC22D3, TYROBP, VIM, VSIR, YWHAB, ZYX

Identifier: BTO:0000089
Parent terms: part of hematopoietic system
